GO term: regulation of mitochondrial membrane potential
Species: Danio rerio
Database: Gene Ontology annotations
Description: Any process that modulates the establishment or extent of the mitochondrial membrane potential, the electric potential existing across the mitochondrial membrane arising from charges in the membrane itself and from the charges present in the media on either side of the membrane.
Identifier: GO:0051881
Parent terms: is a regulation of membrane potential
Child terms with annotated genes: regulation of mitochondrial depolarization (1)
Aspect: biological process
Evidence codes: IEA electronic annotation

Genes annotated directly (1):
- pid1 (phosphotyrosine interaction domain containing 1): involved in, IEA

Further genes annotated to more specific terms (1):
- mllt11 (MLLT11 transcription factor 7 cofactor)
